GO term: positive regulation of myeloid dendritic cell chemotaxis
Species: Macaca mulatta
Database: Gene Ontology annotations
Description: Any process that activates or increases the frequency, rate or extent of myeloid dendritic cell chemotaxis.
Identifier: GO:2000529
Parent terms: is a positive regulation of dendritic cell chemotaxis; is a regulation of myeloid dendritic cell chemotaxis
Regulates: positively regulates myeloid dendritic cell chemotaxis
Aspect: biological process
Evidence codes: IEA electronic annotation

Genes annotated directly (2):
- CCL21 (C-C motif chemokine ligand 21): involved in, IEA
- SPI1 (Spi-1 proto-oncogene): involved in, IEA
